Organism: Homo sapiens
Source: Human Protein Atlas

Genes (3):
- PDYN (prodynorphin)
- PENK (proenkephalin)
- PNOC (prepronociceptin)

Gene class: Opioid peptide
